# fatty acyl-CoA hydrolase activity

Organism: Sus scrofa
Source: Gene Ontology annotations
Aspect: molecular function
Evidence codes: IBA biological aspect of ancestor; IEA electronic annotation

Catalysis of the reaction: a fatty acyl-CoA + H2O = a fatty acid + CoA + H+.

Genes annotated directly (3):
- ACOT13 (acyl-CoA thioesterase 13): enables, IEA; IBA
- ACOT8 (acyl-CoA thioesterase 8): enables, IEA; IBA
- ACOT9 (acyl-CoA thioesterase 9): enables, IBA; IEA

Genes annotated directly: enables, IBA (5):
A0A286ZVQ0, ACOT6, BAAT, I3L7X7, LOC100515185

Genes annotated directly: enables, IEA (6):
ABCD1, ABCD2, ABCD3, ACOT7, ACSBG2, PPT2

Further genes annotated to more specific terms (9):
- CLN5 (CLN5 intracellular trafficking protein)
- DESI2 (desumoylating isopeptidase 2)
- THEM5 (thioesterase superfamily member 5)
- ACOT11 (acyl-CoA thioesterase 11)
- HADHA (hydroxyacyl-CoA dehydrogenase trifunctional multienzyme complex subunit alpha)
- DESI1 (desumoylating isopeptidase 1)
- HIBCH (3-hydroxyisobutyryl-CoA hydrolase)
- PLA2G6 (phospholipase A2 group VI)
- MBLAC2 (metallo-beta-lactamase domain containing 2)

Identifier: GO:0047617
Synonyms: acyl-CoA thioesterase activity; acyl-CoA thiolesterase activity
Parent terms: is a acyl-CoA hydrolase activity
Child terms with annotated genes: medium-chain fatty acyl-CoA hydrolase activity (2); long-chain fatty acyl-CoA hydrolase activity (10); very long-chain fatty acyl-CoA hydrolase activity (1); short-chain fatty acyl-CoA hydrolase activity (1)
